Lethal brain and heart developmental defects ORPHA:580933
Homo sapiens, Enrichr library Orphanet Augmented 2021

Set type: genes associated with a disease
Resource: http://www.orphadata.org/

Genes (101):
RPUSD1, ZNF787, REEP4, NDOR1, PRR22, E4F1, MAP2K2, ZBTB45, PPP4C, WDR18, SPATA2L, TMUB1, JOSD2, CAPN15, ZNHIT2, CCDC22, ARFGAP1, ZNF408, HSF1, U2AF2, WDR24, NFKBIL1, SDF2L1, ZNF598, CLPP,
ZC3H3, SCAND1, DCAF15, PGLS, RCE1, SGTA, NOC4L, MRPL12, CHMP1A, BRMS1, YJU2, ZBTB17, B3GAT3, ADAT3, LYPLA2, TRMT2A, TRMT61A, GLI4, RFXANK, SLC52A2, ZNF668, NUBP2, LMF2, SLC75A1, KLF16,
PUSL1, FASTK, FPGS, MRPL38, RBM42, BAX, FAAP100, TBL3, ZNF581, MRPL28, ADCK5, ADRM1, SLX9, NCLN, KLHL17, INO80E, CCDC124, ZNF628, SNAPC2, COPE, TSSC4, BRAT1, MPG, FAM174C, DDX49,
ZFPL1, CTU2, FBXL6, TPRA1, DUS3L, GFER, UBALD1, ABHD16B, MRPL4, SIRT6, MVB12A, DOHH, RNF126, ARHGDIA, ZNF865, GNB2, RAVER1, RAB35, YDJC, SSNA1, TOR2A, STX10, TRABD, MIIP, TELO2,
SF3A2
